Organism: Mus musculus
Source: CellMarker 2.0
Tissue: Mammary epithelium
Condition: normal

Marker genes (2):
- 33A10: experiment (PMID 18067675)
- Ly6a (lymphocyte antigen 6 family member A): reported as Sca-1; experiment (PMID 18067675)

Cell type: Epithelial cell, Mammary epithelium
Cell Ontology: CL:0000066
Papers: Regulator of G-protein signalling 2 mRNA is differentially expressed in mammary epithelial subpopulations and over-expressed in the majority of breast cancers. Breast cancer research : BCR 2007 (PMID 18067675)
